microRNA set: HAUS3
Species: Homo sapiens
Database: miEAA, miRTarBase mature

microRNAs (133):
hsa-miR-103a-3p, hsa-miR-1206, hsa-miR-1227-3p, hsa-miR-1247-3p, hsa-miR-1273h-5p, hsa-miR-1281, hsa-miR-1285-3p, hsa-miR-1304-3p, hsa-miR-1343-3p, hsa-miR-149-3p, hsa-miR-15a-5p, hsa-miR-15b-5p, hsa-miR-16-5p, hsa-miR-1827, hsa-miR-1910-3p, hsa-miR-1911-3p, hsa-miR-192-5p, hsa-miR-195-5p, hsa-miR-196a-3p, hsa-miR-20a-3p, hsa-miR-215-5p, hsa-miR-217-5p, hsa-miR-2276-3p, hsa-miR-23a-5p, hsa-miR-23b-5p,
hsa-miR-2467-3p, hsa-miR-30b-3p, hsa-miR-30c-1-3p, hsa-miR-30c-2-3p, hsa-miR-3122, hsa-miR-3187-5p, hsa-miR-34b-3p, hsa-miR-3612, hsa-miR-3613-3p, hsa-miR-3614-5p, hsa-miR-3689a-3p, hsa-miR-3689b-3p, hsa-miR-3689c, hsa-miR-377-5p, hsa-miR-378a-3p, hsa-miR-378b, hsa-miR-378c, hsa-miR-378d, hsa-miR-378e, hsa-miR-378f, hsa-miR-378h, hsa-miR-378i, hsa-miR-3913-5p, hsa-miR-3929, hsa-miR-422a,
hsa-miR-424-5p, hsa-miR-4252, hsa-miR-4257, hsa-miR-4300, hsa-miR-4438, hsa-miR-4468, hsa-miR-4478, hsa-miR-450a-1-3p, hsa-miR-455-3p, hsa-miR-4645-3p, hsa-miR-4645-5p, hsa-miR-4649-3p, hsa-miR-4666a-3p, hsa-miR-4673, hsa-miR-4684-5p, hsa-miR-4722-5p, hsa-miR-4728-5p, hsa-miR-4768-3p, hsa-miR-4793-3p, hsa-miR-485-5p, hsa-miR-497-5p, hsa-miR-508-5p, hsa-miR-514a-3p, hsa-miR-514b-3p, hsa-miR-5189-5p,
hsa-miR-548c-3p, hsa-miR-5586-3p, hsa-miR-562, hsa-miR-5690, hsa-miR-5694, hsa-miR-5697, hsa-miR-590-3p, hsa-miR-6086, hsa-miR-6089, hsa-miR-612, hsa-miR-6499-3p, hsa-miR-650, hsa-miR-6500-3p, hsa-miR-6503-3p, hsa-miR-6511a-5p, hsa-miR-6512-3p, hsa-miR-6513-5p, hsa-miR-6516-5p, hsa-miR-660-3p, hsa-miR-661, hsa-miR-665, hsa-miR-6720-5p, hsa-miR-6731-5p, hsa-miR-6742-3p, hsa-miR-6746-5p,
hsa-miR-6779-5p, hsa-miR-6780a-5p, hsa-miR-6783-3p, hsa-miR-6785-5p, hsa-miR-6788-5p, hsa-miR-6791-3p, hsa-miR-6799-5p, hsa-miR-6807-3p, hsa-miR-6807-5p, hsa-miR-6808-5p, hsa-miR-6829-3p, hsa-miR-6838-5p, hsa-miR-6849-3p, hsa-miR-6852-5p, hsa-miR-6860, hsa-miR-6883-5p, hsa-miR-6884-5p, hsa-miR-6890-3p, hsa-miR-6893-5p, hsa-miR-7106-5p, hsa-miR-7151-3p, hsa-miR-7160-5p, hsa-miR-766-3p, hsa-miR-7703, hsa-miR-7849-3p,
hsa-miR-7977, hsa-miR-8055, hsa-miR-8085, hsa-miR-887-5p, hsa-miR-890, hsa-miR-922, hsa-miR-939-3p, hsa-miR-940
